# late endosome

Organism: Xenopus tropicalis
Source: Gene Ontology annotations
Aspect: cellular component
Evidence codes: IBA biological aspect of ancestor; IEA electronic annotation; ISS sequence or structural similarity

A prelysosomal endocytic organelle differentiated from early endosomes by lower lumenal pH and different protein composition. Late endosomes are more spherical than early endosomes and are mostly juxtanuclear, being concentrated near the microtubule organizing center.

Genes annotated directly (6):
- clcn3 (chloride channel, voltage-sensitive 3): located in, ISS
- clec16a (C-type lectin domain family 16 member A): colocalizes with, IBA
- cxcr4 (C-X-C motif chemokine receptor 4): located in, ISS
- elapor1 (endosome-lysosome associated apoptosis and autophagy regulator 1): colocalizes with, IBA
- lamtor2 (late endosomal/lysosomal adaptor, MAPK and MTOR activator 2): located in, ISS
- mapkap1 (MAPK associated protein 1): is active in, ISS

Genes annotated directly: located in, IEA (28):
apoa5, atp7a, atp7b, bace1, baiap3, kcmf1, magi2, map2k1, MGC75872, mtm1, mtmr1, mtmr2, notch2, notch3, plekhm1, rab27a, rab27b, rab7b, rapgef2, rasef, sqstm1, stard3, stx8, tmem230, unc13d,
uvrag, vipas39, wdr48

Genes annotated directly: located in, IEA | is active in, IBA (7):
- ankrd13b (ankyrin repeat domain 13B)
- cln3 (ceroid-lipofuscinosis, neuronal 3)
- pik3r4 (phosphoinositide-3-kinase regulatory subunit 4)
- rubcn (RUN domain and cysteine-rich domain containing, Beclin 1-interacting protein)
- tmem192 (transmembrane protein 192)
- vps35 (VPS35 retromer complex component)
- vps41 (VPS41, HOPS complex subunit)

Genes annotated directly: is active in, IBA (23):
- rab32 (RAB32, member RAS oncogene family)
- rab7a (RAB7A, member RAS oncogene family)
- m6pr (mannose-6-phosphate receptor (cation dependent))
- snx14 (sorting nexin 14)
- ap5m1 (adaptor related protein complex 5 subunit mu 1)
- rab9b (RAB9B, member RAS oncogene family)
- ap5s1 (adaptor related protein complex 5 subunit sigma 1)
- igf2r (insulin like growth factor 2 receptor)
- clcn6 (chloride channel, voltage-sensitive 6)
- abca5 (ATP binding cassette subfamily A member 5)
- clcn7 (chloride channel, voltage-sensitive 7)
- ankrd27 (ankyrin repeat domain 27)
- chrna2 (cholinergic receptor, nicotinic alpha 2)
- cst7 (cystatin F)
- siglec1 (sialic acid binding Ig like lectin 1)
- rab9a (RAB9A, member RAS oncogene family)
- ttpa (tocopherol (alpha) transfer protein)
- parm1 (prostate androgen-regulated mucin-like protein 1)
- wdr81 (WD repeat domain 81)
- snx16 (sorting nexin 16)
- vps8 (VPS8, CORVET complex subunit)
- rab38 (RAB38, member RAS oncogene family)
- tmem59 (transmembrane protein 59)

Further genes annotated to more specific terms (97):
- abcb6 (ATP binding cassette subfamily B member 6 (LAN blood group))
- abhd6 (abhydrolase domain containing 6)
- arl10b (ADP-ribosylation factor-like 10B)
- arl8a (ARF like GTPase 8A)
- arl8b (ARF like GTPase 8B)
- atg9a (autophagy related 9A)
- atp13a2 (ATPase cation transporting 13A2)
- atp13a3 (ATPase type 13A3)
- atp13a4 (ATPase type 13A4)
- atp13a5 (ATPase type 13A5)
- atp13a5l (ATPase type 13A5 like gene 1)
- atp13a5l.2 (ATPase type 13A5 like gene 2)
- atp13al (ATPase type 13A like)
- ccz1b (CCZ1 homolog B, vacuolar protein trafficking and biogenesis associated)
- cd63 (CD63 molecule)
- cdip1 (cell death-inducing p53 target 1)
- chmp1a (charged multivesicular body protein 1A)
- chmp1b (charged multivesicular body protein 1B)
- chmp2a (charged multivesicular body protein 2A)
- chmp2b (charged multivesicular body protein 2B)
- chmp3 (charged multivesicular body protein 3)
- chmp4b (charged multivesicular body protein 4B)
- chmp4c (charged multivesicular body protein 4C)
- chmp5 (charged multivesicular body protein 5)
- chmp6 (charged multivesicular body protein 6)
- gosr2 (golgi SNAP receptor complex member 2)
- hgs (hepatocyte growth factor-regulated tyrosine kinase substrate)
- kcnk6 (potassium channel, two pore domain subfamily K, member 6)
- lamp1 (lysosomal-associated membrane protein 1)
- lamp2 (lysosomal-associated membrane protein 2)
- lamp3 (lysosomal-associated membrane protein 3)
- lamp5 (lysosomal associated membrane protein family member 5)
- lamtor1 (late endosomal/lysosomal adaptor, MAPK and MTOR activator 1)
- lamtor3l (late endosomal/lysosomal adaptor, MAPK and MTOR activator 3 like)
- laptm4b (lysosomal protein transmembrane 4 beta)
- litaf (lipopolysaccharide-induced TNF factor)
- litafd (LITAF domain containing)
- LOC100485203 (vacuolar fusion protein MON1 homolog B)
- LOC100494846 (probable cation-transporting ATPase 13A5)
- LOC100498592 (lipopolysaccharide-induced tumor necrosis factor-alpha factor homolog)
- LOC101730599 (tetraspanin-15)
- LOC101730868 (lipopolysaccharide-induced tumor necrosis factor-alpha factor homolog)
- LOC105948244
- LOC108645255 (tyrosine-protein phosphatase non-receptor type substrate 1)
- LOC116406486 (probable cation-transporting ATPase 13A4)
- marchf1 (membrane associated ring-CH-type finger 1)
- marchf8 (membrane associated ring-CH-type finger 8)
- mhc2-daa (major histocompatibility complex, class II, DA alpha)
- mhc2-dab (major histocompatibility complex, class II, DA beta)
- mhc2-dcb (major histocompatibility complex, class II, DC beta)
- mhc2-dma (major histocompatibility complex, class II, DM alpha)
- mon1a (MON1 homolog A, secretory trafficking associated)
- mreg (melanoregulin)
- mvb12a (multivesicular body subunit 12A)
- myof (myoferlin, gene 1)
- nedd4l (NEDD4 like E3 ubiquitin protein ligase)
- nsg1 (neuronal vesicle trafficking associated 1)
- ntrk1 (neurotrophic receptor tyrosine kinase 1)
- osbpl11 (oxysterol binding protein like 11)
- pikfyve (phosphoinositide kinase, FYVE finger containing)
- pip4p1 (phosphatidylinositol-4,5-bisphosphate 4-phosphatase 1)
- pip4p2 (phosphatidylinositol-4,5-bisphosphate 4-phosphatase 2)
- pld1 (phospholipase D1)
- pld3 (phospholipase D family member 3)
- rmc1 (regulator of MON1-CCZ1)
- rnf13 (ring finger protein 13)
- sftpb (surfactant, pulmonary-associated protein B)
- slc11a1 (solute carrier family 11 member 1)
- slc11a2 (solute carrier family 11 member 2)
- slc1a1 (solute carrier family 1 (neuronal/epithelial high affinity glutamate transporter, system Xag), member 1)
- slc30a3 (solute carrier family 30 (zinc transporter), member 3)
- slc30a4 (solute carrier family 30 (zinc transporter), member 4)
- slc31a1 (solute carrier family 31 (copper transporter), member 1)
- slc31a2 (solute carrier family 31 member 2)
- slc39a14 (solute carrier family 39 (zinc transporter), member 14)
- sorl1 (sortilin-related receptor, L(DLR class) A repeats containing)
- stard3nl (STARD3 N-terminal like)
- tmem106b (transmembrane protein 106B)
- tpcn2 (two pore segment channel 2)
- tspan15 (tetraspanin 15)
- vamp7 (vesicle associated membrane protein 7)
- vopp1 (VOPP1, WBP1/VOPP1 family member)
- vps11 (VPS11, CORVET/HOPS core subunit)
- vps16 (VPS16, CORVET/HOPS core subunit)
- vps18 (VPS18, CORVET/HOPS core subunit)
- vps33a (VPS33A, CORVET/HOPS core subunit)
- vps33b (vacuolar protein sorting 33 homolog B)
- vps36 (vacuolar protein sorting 36 homolog)
- vps37a (vacuolar protein sorting 37 homolog A)
- vps37b (VPS37B, ESCRT-I subunit)
- vps37d (VPS37D subunit of ESCRT-I)
- vps4a (vacuolar protein sorting 4 homolog A)
- vps4b (vacuolar protein sorting 4 homolog B)
- vta1 (vesicle (multivesicular body) trafficking 1)
- vti1a (vesicle transport through interaction with t-SNAREs 1A)
- vti1b (vesicle transport through interaction with t-SNAREs 1B)
- wdr91 (WD repeat domain 91)

Identifier: GO:0005770
Synonyms: prevacuolar compartment
Parent terms: is a endosome
Child terms with annotated genes: multivesicular body (19); late endosome membrane (98); Mon1-Ccz1 complex (4)
